# cytoplasmic side of lysosomal membrane

Organism: Homo sapiens
Source: Gene Ontology annotations
Aspect: cellular component
Evidence codes: IBA biological aspect of ancestor; IDA direct assay; IEA electronic annotation; IMP mutant phenotype; NAS non-traceable author statement

The leaflet of the lysosomal membrane that faces the cytoplasm, including any protein embedded in, attached to, or peripherally associated with it.

Genes annotated directly (15):
- EEF1A2 (eukaryotic translation elongation factor 1 alpha 2): located in, NAS PMID:20797626
- GFAP (glial fibrillary acidic protein): located in, IEA
- BLOC1S1 (biogenesis of lysosomal organelles complex 1 subunit 1): located in, NAS PMID:25898167
- BORCS7 (BLOC-1 related complex subunit 7): located in, NAS PMID:25898167
- EEF1A1 (eukaryotic translation elongation factor 1 alpha 1): located in, NAS PMID:20797626
- BORCS5 (BLOC-1 related complex subunit 5): is active in, IBA | located in, IMP PMID:25898167; NAS PMID:25898167
- BLOC1S2 (biogenesis of lysosomal organelles complex 1 subunit 2): located in, NAS PMID:25898167
- SNAPIN (SNAP associated protein): located in, NAS PMID:25898167
- NPC1 (NPC intracellular cholesterol transporter 1): is active in, IDA PMID:28784760
- LITAF (lipopolysaccharide induced TNF factor): is active in, IBA | located in, IDA PMID:27582497
- KXD1 (KxDL motif containing 1): located in, NAS PMID:25898167
- BORCS8 (BLOC-1 related complex subunit 8): located in, NAS PMID:25898167
- BORCS6 (BLOC-1 related complex subunit 6): located in, NAS PMID:25898167
- CDIP1 (cell death inducing p53 target 1): is active in, IBA | located in, IDA PMID:27582497
- LITAFD (LITAF domain containing): is active in, IBA

Complexes and other annotated entities (1):
- BORC complex: located in, NAS PMID:25898167

Identifier: GO:0098574
Synonyms: external leaflet of lysosomal membrane; external side of lysosomal membrane
Parent terms: is a cytoplasmic side of membrane; part of lysosomal membrane
